microRNA set: negative regulation of microtubule polymerization or depolymerization (GO:0031111)
Species: Homo sapiens
Database: miEAA, GO Annotations indirect mature

microRNAs (92):
- hsa-miR-8485
- hsa-miR-654-5p
- hsa-miR-4320
- hsa-miR-4270
- hsa-miR-6769a-5p
- hsa-miR-4693-5p
- hsa-miR-877-3p
- hsa-miR-6752-5p
- hsa-miR-490-3p
- hsa-miR-8072
- hsa-miR-760
- hsa-miR-6876-5p
- hsa-miR-6750-5p
- hsa-miR-423-5p
- hsa-miR-1321
- hsa-miR-6836-5p
- hsa-miR-5089-5p
- hsa-miR-548as-3p
- hsa-miR-548z
- hsa-miR-892c-3p
- hsa-miR-541-3p
- hsa-miR-122b-3p
- hsa-miR-18a-3p
- hsa-miR-6822-5p
- hsa-miR-7851-3p
- hsa-miR-5197-5p
- hsa-miR-16-5p
- hsa-miR-3928-3p
- hsa-miR-4456
- hsa-miR-4769-5p
- hsa-miR-383-3p
- hsa-miR-548h-3p
- hsa-miR-4756-5p
- hsa-miR-4676-3p
- hsa-miR-6871-3p
- hsa-miR-4708-3p
- hsa-miR-328-3p
- hsa-miR-1909-3p
- hsa-miR-21-3p
- hsa-miR-3119
- hsa-miR-1283
- hsa-miR-3613-3p
- hsa-miR-6751-5p
- hsa-miR-4739
- hsa-miR-548bb-3p
- hsa-miR-744-5p
- hsa-miR-4476
- hsa-miR-4766-3p
- hsa-miR-1205
- hsa-miR-637
- hsa-miR-452-5p
- hsa-miR-3202
- hsa-miR-197-3p
- hsa-miR-149-5p
- hsa-miR-3915
- hsa-miR-5003-5p
- hsa-miR-6507-3p
- hsa-miR-92b-3p
- hsa-miR-6852-5p
- hsa-miR-4274
- hsa-miR-6132
- hsa-miR-6769b-5p
- hsa-miR-4519
- hsa-miR-6842-5p
- hsa-miR-4787-5p
- hsa-miR-23a-3p
- hsa-miR-7110-5p
- hsa-miR-4467
- hsa-miR-548p
- hsa-miR-6838-3p
- hsa-miR-6809-5p
- hsa-miR-99b-3p
- hsa-miR-6835-5p
- hsa-miR-92a-2-5p
- hsa-miR-504-5p
- hsa-miR-6803-5p
- hsa-miR-5680
- hsa-miR-3620-3p
- hsa-miR-484
- hsa-miR-548ac
- hsa-miR-4654
- hsa-miR-3960
- hsa-miR-615-3p
- hsa-miR-92a-3p
- hsa-miR-4710
- hsa-miR-6754-5p
- hsa-miR-548d-3p
- hsa-miR-1253
- hsa-miR-4441
- hsa-miR-6722-3p
- hsa-miR-7515
- hsa-miR-3065-3p
